Human respiratory syncytial virus (subgroup B / strain 8/60): curated Gene Ontology annotations
Source: UniProt-GOA
Evidence codes: ISS sequence or structural similarity

extracellular region (cellular component, GO:0005576)
- G (Major surface glycoprotein G): located in, ISS

host cell Golgi membrane (cellular component, GO:0044178)
- SH (Small hydrophobic protein): located in, ISS

host cell endoplasmic reticulum membrane (cellular component, GO:0044167)
- SH: located in, ISS

host cell plasma membrane (cellular component, GO:0020002)
- G: located in, ISS
- SH: located in, ISS

virion membrane (cellular component, GO:0055036)
- G: located in, ISS
- SH: located in, ISS
